Organism: Mus musculus
Source: MSigDB 2026.2.Mm, GO molecular function

Members (12):
- Aurka (aurora kinase A)
- Aurkb (aurora kinase B)
- Chek1 (checkpoint kinase 1)
- Haspin (histone H3 associated protein kinase)
- Jak2 (Janus kinase 2)
- Pkm (pyruvate kinase, muscle)
- Pkn1 (protein kinase N1)
- Prkca (protein kinase C, alpha)
- Prkcb (protein kinase C, beta)
- Rps6ka4 (ribosomal protein S6 kinase A4)
- Rps6ka5 (ribosomal protein S6 kinase A5)
- Vrk1 (vaccinia related kinase 1)

Gene list: GOMF_HISTONE_H3_KINASE_ACTIVITY
histone H3 kinase activity
Exact source: GO:0140996
